colcemid
Homo sapiens, DSigDB

Evidence: PubChem bioassay activity

Targets (7):
- MDM2 (MDM2 proto-oncogene)
- ESR1 (estrogen receptor 1): Potency 0.0841 uM; ER Potency (uM) 0.0891116 uM
- TDP1 (tyrosyl-DNA phosphodiesterase 1): Potency 0.0206 uM; Potency 0.13 uM; Potency 0.1679 uM; Potency 0.2371 uM
- NR0B1 (nuclear receptor subfamily 0 group B member 1): IC50 0.83447 uM
- AR (androgen receptor): Potency 0.0601 uM; Ratio Potency (uM) 0.072777 uM
- PAX8 (paired box 8): AC50_uM 0.0488 uM; AC50_uM 0.0615 uM; AC50_uM 0.0966 uM; AC50_uM 0.113 uM
- MDM4 (MDM4 regulator of p53)
